# AUGAGAG

Organism: Arabidopsis thaliana
Source: miEAA, miRBase Seed family mature

microRNAs (2):
ath-miR400, ath-miR5029
